Organism: Homo sapiens
Source: DisGeNET, all sources
Class: Disease or Syndrome

Score 0.1 to 0.3 (1):
HLA-DRB1

Score below 0.1, mostly text-mined (10):
- IFNG (interferon gamma)
- TNF (tumor necrosis factor)
- GPT (glutamic--pyruvic transaminase)
- IL1A (interleukin 1 alpha)
- IL6 (interleukin 6)
- IL10 (interleukin 10)
- TLR2 (toll like receptor 2)
- TLR5 (toll like receptor 5)
- ISG15 (ISG15 ubiquitin like modifier)
- TLR9 (toll like receptor 9)

Disease: Chorioretinitis
UMLS: C0008513
